GO term: response to axon injury
Species: Drosophila melanogaster
Database: Gene Ontology annotations
Description: Any process that results in a change in state or activity of a cell or an organism (in terms of movement, secretion, enzyme production, gene expression, etc.) as a result of an axon injury stimulus.
Identifier: GO:0048678
Parent terms: is a response to wounding
Child terms with annotated genes: axon regeneration (4)
Aspect: biological process
Evidence codes: IBA biological aspect of ancestor; IEA electronic annotation; IMP mutant phenotype

Genes annotated directly (5):
- Appl (beta amyloid protein precursor-like): involved in, IMP PMID:16052209
- drpr (draper): involved in, IMP PMID:16772169; IMP PMID:24958874
- hiw (highwire): involved in, IMP PMID:24958874
- rtp (retinophilin): involved in, IMP PMID:22496551; IBA
- Sarm (Sterile alpha and Armadillo motif): involved in, IMP PMID:22678360; IMP PMID:24958874; IEA

Further genes annotated to more specific terms (4):
- bsk (basket)
- kay (kayak)
- Pka-C1 (Protein kinase, cAMP-dependent, catalytic subunit 1)
- wnd (wallenda)
